# tenascin complex

Organism: Macaca mulatta
Source: Gene Ontology annotations
Aspect: cellular component
Evidence codes: IEA electronic annotation

A homotrimeric or homohexameric extracellular matrix complex involved in cell adhesion and cell migration. In mammals, four complexes exist: Tenascin-C, Tenascin-N (also known as Tenascin-W), Tenascin-X and Tenascin-R.

Genes annotated directly: part of, IEA (4):
TNC, TNN, TNR, TNXB

Identifier: GO:0090733
Parent terms: is a protein complex involved in cell-matrix adhesion; is a extracellular protein-containing complex; part of non-collagenous component of interstitial matrix
